GO term: pseudohyphal growth
Species: Saccharomyces cerevisiae S288C
Database: Gene Ontology annotations
Description: The process in which cells grow as a chain of physically attached, elongated cells in response to an environmental stimulus or stimuli.
Identifier: GO:0007124
Parent terms: is a cell growth; is a growth of unicellular organism as a thread of attached cells
Aspect: biological process
Evidence codes: IBA biological aspect of ancestor; IDA direct assay; IEA electronic annotation; IGI genetic interaction; IMP mutant phenotype

Genes annotated directly (53):
- BMH1 (14-3-3 family protein BMH1): involved in, IGI with BMH2 PMID:9215628; IEA
- BMH2 (14-3-3 family protein BMH2): involved in, IGI with BMH1 PMID:9215628; IEA
- BUD6 (formin-mediated actin nucleation enhancer): involved in, IMP PMID:24603354
- BUD8 (Bud8p): involved in, IMP PMID:9055077
- CDC39 (CCR4-NOT core subunit CDC39): involved in, IMP PMID:9055077
- DBR1 (RNA lariat debranching enzyme): involved in, IMP PMID:9055077
- DFG10 (putative polyprenol reductase): involved in, IMP PMID:9055077
- DFG16 (Dfg16p): involved in, IMP PMID:9055077
- DFG5 (putative mannan endo-1,6-alpha-mannosidase): involved in, IMP PMID:9055077
- DHH1 (DExD/H-box ATP-dependent RNA helicase DHH1): involved in, IMP PMID:32989641
- DIA1 (Dia1p): involved in, IMP PMID:11063681
- DIA3 (putative acid phosphatase DIA3): involved in, IMP PMID:11063681
- DNF3 (aminophospholipid-translocating P4-type ATPase DNF3): acts upstream of or within, IMP PMID:32661085
- DSE2 (Dse2p): involved in, IMP PMID:11309124
- ECM23 (Ecm23p): involved in, IMP PMID:11889490
- ELM1 (serine/threonine protein kinase ELM1): involved in, IMP PMID:9891070
- EMP70 (Emp70p): involved in, IGI with TMN2 PMID:18178563
- FLO11 (Flo11p): involved in, IMP PMID:8710886
- GPA2 (guanine nucleotide-binding protein subunit alpha): involved in, IMP PMID:10454558; IMP PMID:10655215; IMP PMID:9384580
- GPB1 (Gpb1p): involved in, IGI with GPB2 PMID:12150916; IMP PMID:12150916
- GPB2 (Gpb2p): involved in, IGI with GPB1 PMID:12150916; IMP PMID:12150916
- GPR1 (Gpr1p): involved in, IMP PMID:10655215
- HMS1 (Hms1p): involved in, IGI with MEP2 PMID:9832522
- HMS2 (Hms2p): involved in, IGI with MEP2 PMID:9832522
- IME1 (transcription factor IME1): involved in, IMP PMID:20876298
- ITR1 (myo-inositol transporter ITR1): involved in, IMP PMID:24603354
- MDS3 (Mds3p): involved in, IMP PMID:24603354
- MEP2 (ammonium permease MEP2): involved in, IMP PMID:9482721
- MGA1 (Mga1p): involved in, IGI with MEP1, MEP2 PMID:9832522; IMP PMID:9832522
- NCS2 (Ncs2p): involved in, IMP PMID:14551258
- NPR3 (Npr3p): involved in, IMP PMID:24603354
- OSH3 (oxysterol-binding protein related protein OSH3): involved in, IMP PMID:12054531; IMP PMID:17082746
- PAM1 (Pam1p): involved in, IMP PMID:8106383
- PDA1 (pyruvate dehydrogenase (acetyl-transferring) subunit E1 alpha): involved in, IMP PMID:24603354
- PEA2 (Pea2p): involved in, IMP PMID:9055077
- POF1 (nicotinamide-nucleotide adenylyltransferase): involved in, IGI with KSS1 PMID:21460040
- PTP1 (tyrosine protein phosphatase PTP1): involved in, IMP PMID:21460040
- SFG1 (Sfg1p): involved in, IGI with RAS2 PMID:16289536; IMP PMID:16289536
- SKS1 (putative serine/threonine protein kinase SKS1): involved in, IMP PMID:24603354
- SOK2 (Sok2p): involved in, IMP PMID:11046133; IMP PMID:8524252
- SPA2 (Spa2p): involved in, IMP PMID:9055077; IMP PMID:9443897; IBA
- SPH1 (Sph1p): involved in, IMP PMID:9443897; IBA
- SPT3 (transcriptional regulator SPT3): involved in, IDA PMID:12072450
- STE11 (mitogen-activated protein kinase kinase kinase STE11): involved in, IMP PMID:8259520
- STE12 (homeodomain family transcription factor STE12): involved in, IMP PMID:8259520; IMP PMID:9055077
- STE20 (mitogen-activated protein kinase kinase kinase kinase STE20): involved in, IMP PMID:8259520
- STE7 (mitogen-activated protein kinase kinase STE7): involved in, IMP PMID:8643578
- TEC1 (Tec1p): involved in, IMP PMID:8730867; IMP PMID:9036858; IMP PMID:9055077
- TMN2 (Tmn2p): involved in, IGI with EMP70 PMID:18178563
- TMN3 (Tmn3p): involved in, IGI with EMP70 PMID:18178563
- TPM1 (tropomyosin TPM1): involved in, IMP PMID:9055077
- UME6 (DNA-binding transcriptional regulator UME6): involved in, IMP PMID:20876298
- WHI3 (mRNA-binding protein WHI3): involved in, IMP PMID:14685274; IMP PMID:9055077
